Curated Gene Ontology annotations of one organism
Evidence codes: ISS sequence or structural similarity

copper ion binding (molecular function, GO:0005507)
- PRNP (Major prion protein): enables, ISS

glutathione transferase activity (molecular function, GO:0004364)
- GSTP1 (Glutathione S-transferase P): enables, ISS

glutathione derivative biosynthetic process (biological process, GO:1901687)
- GSTP1: involved in, ISS

hepoxilin biosynthetic process (biological process, GO:0051122)
- GSTP1: involved in, ISS

negative regulation of ferroptosis (biological process, GO:0110076)
- GSTP1: involved in, ISS

prostaglandin metabolic process (biological process, GO:0006693)
- GSTP1: involved in, ISS

Golgi apparatus (cellular component, GO:0005794)
- PRNP: located in, ISS

cytoplasm (cellular component, GO:0005737)
- GSTP1: located in, ISS

membrane raft (cellular component, GO:0045121)
- PRNP: colocalizes with, ISS

mitochondrion (cellular component, GO:0005739)
- GSTP1: located in, ISS

nucleus (cellular component, GO:0005634)
- GSTP1: located in, ISS

plasma membrane (cellular component, GO:0005886)
- PRNP: located in, ISS

Organism: Nothocricetulus migratorius
